# Ocular Hypertension

Organism: Homo sapiens
Source: Enrichr library DisGeNET
Set type: genes associated with a disease
Resource: https://www.disgenet.org

Genes (35):
ACSM3, ALKBH1, BCL2L1, BDNF, C1QB, C3, CDKN1A, CRYAA, CRYBA1, DDIT3, EDNRB, FAS, GHSR, GLI1, GPR158, HCG22, JUN, LINGO1, LOXL1, MAP2K1, MMP1, MMP2, MMP9, MYOC, NANOS2,
NOS2, NR3C1, OPA1, OPTN, PTGER2, PTGFR, SHH, SLC12A9, SMO, SOD1
